# negative regulation of protein refolding (GO:0061084)

Organism: Mus musculus
Source: miEAA, GO Annotations indirect mature

microRNAs (1):
mmu-miR-297a-5p
